C-terminal protein amino acid modification (GO:0018410)
Caenorhabditis elegans, WormEnrichr library GO Biological Process AutoRIF Predicted zscore

Set type: genes predicted for the term from their co-expression with genes already linked to it

Genes (200):
acy-1, aex-3, afd-1, ags-3, ajm-1, alg-1, alr-1, apa-2, apl-1, arrd-25, atg-2, atgp-1, attf-4, bam-2, bet-2, bug-1, C02B10.3, C05A9.2, C13E3.1, C16H3.3, C17H11.6, C33D9.6, C35E7.4, C52B9.8, cbp-1,
cdh-1, ced-11, ceh-20, cfi-1, cfz-2, chd-3, chd-7, clip-1, cls-3, coh-1, cst-1, ctbp-1, ctn-1, daf-3, dct-1, ddr-2, dep-1, din-1, dlg-1, dpy-21, dpy-22, dpy-23, dpy-27, dsh-1, dyc-1,
dys-1, eat-16, ebax-1, egl-19, egl-30, epc-1, epg-7, epg-9, F10E7.9, F10G8.8, F11D5.1, F26F12.3, F33G12.6, F46H5.4, F52G3.1, F53B3.5, F54C8.6, F54E4.3, F57A8.1, F57G12.1, F59C12.3, fkh-7, fln-2, fmil-1, fox-1,
frm-3, frm-5.1, frm-7, ftt-2, gbb-1, gei-4, gldi-4, gpb-1, gpb-2, grdn-1, grk-1, hda-4, hif-1, hlb-1, hlh-30, hpk-1, hrpa-2, hsp-3, inso-1, inx-1, jac-1, jmjd-3.1, jph-1, K09F5.6, kin-20,
klc-2, kpc-1, ldb-1, let-19, let-526, lin-14, lin-59, lin-66, lit-1, lrch-1, M02E1.1, mab-20, madd-2, mec-8, mig-10, mig-15, mig-38, miz-1, myo-6, myrf-2, ncam-1, ncx-3, nhl-3, nhr-1, nlg-1,
nlr-1, nsy-1, ogt-1, olrn-1, pac-1, pef-1, pha-4, pix-1, pkn-1, plx-2, pmk-1, pptr-1, ptp-1, ptp-3, ptr-5, ptrn-1, puf-9, rei-2, rgs-6, rho-1, rig-1, rsbp-1, sax-3, sca-1, scd-1,
sea-2, sem-4, shn-1, slo-1, sma-9, spc-1, spv-1, sup-12, sup-26, sup-37, syd-1, syd-2, syg-1, syg-2, T13H5.1, T14B1.1, T19C3.4, T24B8.3, tag-278, ten-1, tmc-1, toca-1, toe-4, tpa-1, ttyh-1,
ubc-3, unc-1, unc-10, unc-103, unc-112, unc-13, unc-2, unc-36, unc-44, unc-51, unc-70, unc-73, unc-83, unc-9, W03G11.4, W06H8.6, Y39G10AR.11, Y64G10A.7, Y67D8C.9, Y97E10AR.1, zag-1, zfh-2, zfp-1, ZK287.1, zoo-1
